# muscular dystrophy-dystroglycanopathy type B1

Organism: Rattus norvegicus
Source: Rat Genome Database disease ontology annotations
Evidence codes: ISO sequence orthology; ISS sequence or structural similarity

A congenital muscular dystrophy characterized by muscle weakness, cognitive impairment and brain abnormalities and has material basis in mutation to the POMT1 gene that encodes O-mannosyltransferase.

Genes annotated directly (1):
- Pomt1 (protein-O-mannosyltransferase 1): ISO from OMIM; ISO from ClinVar PMID:12369018; ISS from MouseDO

Genes annotated directly: ISS from MouseDO (5):
- B4gat1 (beta-1,4-glucuronyltransferase 1)
- Fkrp (fukutin related protein)
- Fktn (fukutin)
- Large1 (LARGE xylosyl- and glucuronyltransferase 1)
- Pomgnt1 (protein O-linked mannose N-acetylglucosaminyltransferase 1 (beta 1,2-))

Identifier: DOID:0050588
Synonyms: CMD due to dystroglycanopathy; congenital muscular dystrophy-dystroglycanopathy with impaired intellectual development, type B1; congenital muscular dystrophy, POMT1-related; MDDGB1; MUSCULAR DYSTROPHY-DYSTROGLYCANOPATHY (CONGENITAL WITH IMPAIRED INTELLECTUAL DEVELOPMENT), TYPE B, 1; muscular dystrophy-dystroglycanopathy (congenital with impaired intellectual impairment), type B, 1
Parent terms: is a autosomal recessive disease; is a muscular dystrophy-dystroglycanopathy type B; is a intellectual disability
